# abnormal excitatory postsynaptic currents

Organism: Mus musculus
Source: Mouse Genome Informatics, Mammalian Phenotype annotations of single-gene genotypes

any anomaly in the size or duration of currents detected in postsynaptic cells when an excitatory impulse arrives at the synapse causing depolarization

Genes whose perturbation gives this phenotype (73):
- Adcy1 (adenylate cyclase 1): Adcy1<brl>/Adcy1<brl> PMID:16525048
- Adora1 (adenosine A1 receptor): Adora1<tm1Bbf>/Adora1<tm1Bbf> PMID:11470917
- App (amyloid beta precursor protein): App<tm1Somm>/App<tm1Somm> PMID:30902970
- Begain (brain-enriched guanylate kinase-associated): Begain<tm1.1Tayk>/Begain<tm1.1Tayk> PMID:27785460
- C1qa (complement component 1, q subcomponent, alpha polypeptide): C1qa<tm1Mjw>/C1qa<tm1Mjw> PMID:20375278
- Cacna1a (calcium channel, voltage-dependent, P/Q type, alpha 1A subunit): Cacna1a<tg-rol>/Cacna1a<tg-rol> PMID:12040045; Cacna1a<tm1Hssh>/Cacna1a<tm1Hssh> PMID:21628556; Cacna1a<tm1Lory>/Cacna1a<+> PMID:28688851
- Cacng8 (calcium channel, voltage-dependent, gamma subunit 8): Cacng8<tm1.1Suto>/Cacng8<tm1.1Suto> PMID:22002768
- Calca (calcitonin/calcitonin-related polypeptide, alpha): Calca<tm1.1(cre/EGFP)Rpa>/Calca<+> PMID:24121436
- Camk2a (calcium/calmodulin-dependent protein kinase II alpha): Camk2a<tm2Sva>/Camk2a<tm2Sva> PMID:16875841
- Camk4 (calcium/calmodulin-dependent protein kinase IV): Camk4<tm1Tch>/Camk4<tm1Tch> PMID:10964952
- Cc2d1a (coiled-coil and C2 domain containing 1A): Cc2d1a<tm1Zjc>/Cc2d1a<tm1Zjc> PMID:21273312
- Ccdc88a (coiled coil domain containing 88A): Ccdc88a<tm2.1Mat>/Ccdc88a<tm2.1Mat> PMID:25378165; Ccdc88a<tm1Mat>/Ccdc88a<+> PMID:25378165
- Cckbr (cholecystokinin B receptor): Cckbr<tm1Tom>/Cckbr<tm1Tom> PMID:20392936
- Cdc42ep4 (CDC42 effector protein 4): Cdc42ep4<tm1.1Ksh>/Cdc42ep4<tm1.1Ksh> PMID:26657011
- Chrna2 (cholinergic receptor nicotinic alpha 2 subunit): Chrna2<tm1Jbou>/Chrna2<tm1Jbou> PMID:17466021
- Clcn3 (chloride channel, voltage-sensitive 3): Clcn3<tm1Lamb>/Clcn3<tm1Lamb> PMID:17046694
- Dagla (diacylglycerol lipase, alpha): Dagla<tm1.1Kano>/Dagla<tm1.1Kano> PMID:21613483
- Dlg2 (discs large MAGUK scaffold protein 2): Dlg2<tm1Dsb>/Dlg2<tm1Dsb> PMID:12890763
- Dlgap4 (DLG associated protein 4): Dlgap4<Gt(XH723)Byg>/Dlgap4<Gt(XH723)Byg> PMID:30664629
- Dner (delta/notch-like EGF repeat containing): Dner<tm1Hta>/Dner<tm1Hta> PMID:16298139
- Drd2 (dopamine receptor D2): Drd2<tm1Low>/Drd2<tm1Low> PMID:11158626
- Dscaml1 (DS cell adhesion molecule like 1): Dscaml1<Gt(CC0772)Wtsi>/Dscaml1<Gt(CC0772)Wtsi> PMID:19945391
- Elfn1 (leucine rich repeat and fibronectin type III, extracellular 1): Elfn1<tm1.1Jaru>/Elfn1<tm1.1Jaru> PMID:25047565
- Eps8 (EGFR pathway substrate 8): Eps8<tm1Ppdf>/Eps8<tm1Ppdf> PMID:17018287
- Gabbr1 (gamma-aminobutyric acid type B receptor subunit 1): Gabbr1<tm1Bet>/Gabbr1<tm1Bet> PMID:11498050; Gabbr1<tm3Bet>/Gabbr1<tm3Bet> PMID:16701209
- Gabbr2 (gamma-aminobutyric acid type B receptor subunit 2): Gabbr2<tm1Bet>/Gabbr2<tm1Bet> PMID:15240800; Gabbr2<tm1.1Stmo>/Gabbr2<tm1.1Stmo> PMID:24431439
- Gdi1 (GDP dissociation inhibitor 1): Gdi1<tm1Ytk>/Gdi1<tm1Ytk> PMID:11027356
- Gpr88 (G-protein coupled receptor 88): Gpr88<tm1.1(cre/GFP)Rpa>/Gpr88<tm1.1(cre/GFP)Rpa> PMID:23064379
- Grid2 (glutamate receptor, ionotropic, delta 2): Grid2<tm1Mim>/Grid2<tm1Mim> PMID:11739579; Grid2<tm1Mmsh>/Grid2<tm1Mmsh> PMID:17978051
- Grik4 (glutamate receptor, ionotropic, kainate 4): Grik4<tm1.1Sfh>/Grik4<tm1.1Sfh> PMID:19778510
- Grik5 (glutamate receptor, ionotropic, kainate 5 (gamma 2)): Grik5<tm1Cont>/Grik5<tm1Cont> PMID:12533602
- Grin2a (glutamate receptor, ionotropic, NMDA2A (epsilon 1)): Grin2a<tm1Nak>/Grin2a<tm1Nak> PMID:8987814; Grin2a<tm1.1Tnkw>/Grin2a<tm1.1Tnkw> PMID:19834457; Grin2a<tm1.1Ppao>/Grin2a<tm1.1Ppao> PMID:21725314
- Grin2c (glutamate receptor, ionotropic, NMDA2C (epsilon 3)): Grin2c<tm1Nak>/Grin2c<tm1Nak> PMID:8987814
- Grm1 (glutamate receptor, metabotropic 1): Grm1<tm1Stl>/Grm1<tm1Stl> PMID:11739579
- Grm7 (glutamate receptor, metabotropic 7): Grm7<tm1Betz>/Grm7<tm1Betz> PMID:18716219
- Gsg1l (GSG1-like): Gsg1l<tm1.2Tern>/Gsg1l<tm1.2Tern> PMID:32697982
- Inpp4a (inositol polyphosphate-4-phosphatase, type I): Inpp4a<tm1Tsak>/Inpp4a<tm1Tsak> PMID:20463662
- Itpr1 (inositol 1,4,5-trisphosphate receptor 1): Itpr1<tm1Tno>/Itpr1<tm1Tno> PMID:8538767
- Lrfn2 (leucine rich repeat and fibronectin type III domain containing 2): Lrfn2<tm1.1Jaru>/Lrfn2<tm1.1Jaru> PMID:28604739
- Lrrc4b (leucine rich repeat containing 4B): Lrrc4b<tm1Lex>/Lrrc4b<tm1Lex> PMID:31166939
- Lrrk2 (leucine-rich repeat kinase 2): Lrrk2<tm1.1Dlbe>/Lrrk2<tm1.1Dlbe> PMID:27383589
- Lypd1 (Ly6/Plaur domain containing 1): Lypd1<tm1.1Tmj>/Lypd1<tm1.1Tmj> PMID:19246390
- Madd (MAP-kinase activating death domain): Madd<tm1Ytk>/Madd<tm1Ytk> PMID:12388783
- Mapk8ip2 (mitogen-activated protein kinase 8 interacting protein 2): Mapk8ip2<tm1.1Gol>/Mapk8ip2<tm1.1Gol> PMID:21048139
- Neto1 (neuropilin (NRP) and tolloid (TLL)-like 1): Neto1<tm1Mci>/Neto1<tm1Mci> PMID:19243221; Neto1<tm1(KOMP)Vlcg>/Neto1<tm1(KOMP)Vlcg> PMID:21623363
- Nrg1 (neuregulin 1): Nrg1<tm1Gne>/Nrg1<+> PMID:22378872
- Nrxn1 (neurexin I): Nrxn1<tm1Sud>/Nrxn1<tm1Sud> PMID:19822762
- Pfn2 (profilin 2): Pfn2<tm1Wit>/Pfn2<tm1Wit> PMID:17541406
- Pianp (PILR alpha associated neural protein): Pianp<em1Bet>/Pianp<em1Bet> PMID:31511635
- Plcb1 (phospholipase C, beta 1): Plcb1<tm1Hssh>/Plcb1<tm1Hssh> PMID:20392936
- Prkcg (protein kinase C, gamma): Prkcg<tm1Stl>/Prkcg<tm1Stl> PMID:20392936
- Prrt2 (proline-rich transmembrane protein 2): Prrt2<tm1d(KOMP)Wtsi>/Prrt2<tm1d(KOMP)Wtsi> PMID:32891704
- Rab3gap1 (RAB3 GTPase activating protein subunit 1): Rab3gap1<tm1Tkss>/Rab3gap1<tm1Tkss> PMID:16782817
- Rimbp2 (RIMS binding protein 2): Rimbp2<tm1.2Geno>/Rimbp2<tm1.2Geno> PMID:27671655
- Rims1 (regulating synaptic membrane exocytosis 1): Rims1<tm1Sud>/Rims1<tm1Sud> PMID:16525048
- Rora (RAR-related orphan receptor alpha): Rora<tm1Mba>/Rora<tm1Mba> PMID:9520475
- S1pr2 (sphingosine-1-phosphate receptor 2): S1pr2<tm1Ajml>/S1pr2<tm1Ajml> PMID:11553273
- Serpine2 (serine (or cysteine) peptidase inhibitor, clade E, member 2): Serpine2<tm1Dmn>/Serpine2<tm1Dmn> PMID:15509762
- Sez6 (seizure related gene 6): Sez6<tm1.1Sest>/Sez6<tm1.1Sest> PMID:18031681
- Shank3 (SH3 and multiple ankyrin repeat domains 3): Shank3<tm1.1Pfw>/Shank3<tm1.1Pfw> PMID:24259569
- Slc17a6 (solute carrier family 17 (sodium-dependent inorganic phosphate cotransporter), member 6): Slc17a6<tm1Lex>/Slc17a6<tm1Lex> PMID:17108179
- Slc17a7 (solute carrier family 17 (sodium-dependent inorganic phosphate cotransporter), member 7): Slc17a7<tm1Bros>/Slc17a7<tm1Bros> PMID:15103023
- Slc1a3 (solute carrier family 1 (glial high affinity glutamate transporter), member 3): Slc1a3<tm1Wst>/Slc1a3<tm1Wst> PMID:15363892
- Slc29a1 (solute carrier family 29 (nucleoside transporters), member 1): Slc29a1<tm1Msg>/Slc29a1<tm1Msg> PMID:15258586
- Srr (serine racemase): Srr<tm1.2Jtc>/Srr<tm1.2Jtc> PMID:19065142
- Stx1b (syntaxin 1B): Stx1b<tm1.1Sud>/Stx1b<tm1.1Sud> PMID:18703708
- Syt1 (synaptotagmin I): Syt1<tm1Sud>/Syt1<tm1Sud> PMID:21451027
- Syt2 (synaptotagmin II): Syt2<m1Ingm>/Syt2<m1Ingm> PMID:16642042
- Tmem108 (transmembrane protein 108): Tmem108<tm1Lex>/Tmem108<tm1Lex> PMID:28096412
- Trpc3 (transient receptor potential cation channel, subfamily C, member 3): Trpc3<tm1.1Akon>/Trpc3<tm1.1Akon> PMID:18701065
- Trpc5 (transient receptor potential cation channel, subfamily C, member 5): Trpc5<tm1.1Clph>/Trpc5<tm1.1Clph> PMID:19450521; Trpc5<tm1.1Clph>/Y PMID:19450521
- Tyrobp (TYRO protein tyrosine kinase binding protein): Tyrobp<tm1.1Viv>/Tyrobp<tm1.1Viv> PMID:15601948
- Unc13a (unc-13 homolog A): Unc13a<tm2Bros>/Unc13a<tm2Bros> PMID:11792326

Further genes annotated to more specific terms (46):
Fgf13, Rps6ka3, Mir501, Pacsin1, Tbr1, Cltb, Clstn1, Nbea, Lhx5as1, Nlgn3, Rps23rg1, Dgkg, Zdhhc7, Scamp5, Gabrb3, Kalrn, Cacng2, Gpr158, Trpc4, Nedd4, Frmd5, Cplx1, Scn2a, Igsf11, Lrrtm3,
Cadps, Pclo, Cspg5, Clta, Gprasp2, Mecp2, Thrb, Pogz, Lzts1, Dlg3, Cbln1os, Eif4ebp2, Bex3, Cbln1, Shisa7, Snap91, Ppp1r9a, Sptbn2, Syn3, Shisa9, Ip6k1

Identifier: MP:0002910
Synonyms: abnormal EPSCs; abnormal excitatory post-synaptic currents
Parent terms: is a abnormal CNS synaptic transmission
Child terms with annotated genes: abnormal excitatory postsynaptic current amplitude (46); prolonged excitatory postsynaptic current rise time (3); short excitatory postsynaptic current rise time (2); prolonged excitatory postsynaptic current decay time (8); short excitatory postsynaptic current decay time (6); abnormal excitatory postsynaptic current frequency (20)
